# negative regulation of natural killer cell chemotaxis (GO:2000502)

Organism: Homo sapiens
Source: miEAA, GO Annotations indirect mature

microRNAs (13):
- hsa-let-7g-3p
- hsa-miR-1-3p
- hsa-miR-124-3p
- hsa-miR-148b-3p
- hsa-miR-155-5p
- hsa-miR-206
- hsa-miR-24-3p
- hsa-miR-26b-5p
- hsa-miR-335-5p
- hsa-miR-495-3p
- hsa-miR-518a-5p
- hsa-miR-9-5p
- hsa-miR-98-5p
